# Glutaredoxin domain containing (GLRX)

Organism: Homo sapiens
Source: HGNC gene groups

Members (9):
GLRX GLRX2 GLRX3 GLRX5 GRXCR1 GRXCR2 PTGES2 TXNRD1 TXNRD3

Identifier: HGNC group 1468
